GO term: positive regulation of Fas signaling pathway
Species: Homo sapiens
Database: Gene Ontology annotations
Description: Any process that activates or increases the frequency, rate or extent of Fas signaling pathway.
Identifier: GO:1902046
Synonyms: positive regulation of Apo-1 signaling pathway; positive regulation of CD95 signaling pathway; positive regulation of Fas receptor signaling pathway; positive regulation of FasR signaling pathway; up regulation of Apo-1 signaling pathway; up regulation of CD95 signaling pathway
Parent terms: is a positive regulation of signal transduction; is a regulation of Fas signaling pathway
Regulates: positively regulates Fas signaling pathway
Aspect: biological process
Evidence codes: IGI genetic interaction

Genes annotated directly (2):
- MIR23A (microRNA 23a): acts upstream of, IGI with SMAD5 (part of positive regulation of apoptotic process; occurs in granulosa cell) PMID:26400397
- MIR27A (microRNA 27a): acts upstream of, IGI with SMAD5 (occurs in granulosa cell; part of positive regulation of apoptotic process) PMID:26400397
